Tetrahydroalstonine
Homo sapiens, Probes & Drugs

Targets (4):
- CYP2D6 (cytochrome P450 family 2 subfamily D member 6 (gene/pseudogene)): biochemical pActivity 5.96
- FBXO3 (F-box protein 3): biochemical pActivity 5.3
- KMT2A (lysine methyltransferase 2A): biochemical pActivity 4.6
- MEN1 (menin 1): biochemical pActivity 4.6
